GO term: tolerance induction to lipopolysaccharide
Species: Xenopus tropicalis
Database: Gene Ontology annotations
Description: Tolerance induction directed at lipopolysaccharide antigens.
Identifier: GO:0072573
Synonyms: tolerance induction to LPS
Parent terms: is a tolerance induction; is a negative regulation of lipopolysaccharide-mediated signaling pathway; part of cellular response to lipopolysaccharide
Aspect: biological process
Evidence codes: IEA electronic annotation

Genes annotated directly (3):
- acod1 (aconitate decarboxylase 1): acts upstream of or within, IEA
- acod1la (aconitate decarboxylase 1 like gene a [provisional]): acts upstream of or within, IEA
- acod1lb (aconitate decarboxylase 1 like gene b): acts upstream of or within, IEA
